Set: Spleen-classical Monocyte
Species: Homo sapiens
Database: Enrichr library Tabula Sapiens
Set type: marker genes of a cell type
Resource: https://tabula-sapiens-portal.ds.czbiohub.org/

Genes (100):
AIF1, AREG, ATP5F1E, B2M, CD74, CST3, CTSS, EEF1A1, EIF1, EREG, FAU, FOS, FTH1, FTL, GAPDH, GPX1, HLA-A, HLA-B, IL1B, LYZ, MT-ATP6, MT-CO1, MT-CO2, MT-CO3, MT-CYB,
MT-ND1, MT-ND2, MT-ND3, MT-ND4, NFKBIA, OAZ1, PTMA, RACK1, RPL11, RPL12, RPL13A, RPL15, RPL18, RPL18A, RPL19, RPL21, RPL28, RPL29, RPL3, RPL30, RPL32, RPL34, RPL35A, RPL36, RPL37,
RPL37A, RPL39, RPL41, RPL6, RPL7A, RPL8, RPL9, RPLP0, RPLP1, RPLP2, RPS11, RPS13, RPS14, RPS15, RPS15A, RPS16, RPS18, RPS19, RPS2, RPS21, RPS23, RPS24, RPS27, RPS27A, RPS28,
RPS29, RPS3, RPS3A, RPS4X, RPS6, RPS7, RPS8, RPS9, S100A11, S100A4, S100A6, S100A8, S100A9, SERF2, SH3BGRL3, SRGN, THBS1, TMSB10, TMSB4X, TNFAIP3, TPT1, TYROBP, UBA52, VCAN, VIM
